# arachidonate 15-lipoxygenase activity

Organism: Bos taurus
Source: Gene Ontology annotations
Aspect: molecular function
Evidence codes: IBA biological aspect of ancestor; IEA electronic annotation; ISS sequence or structural similarity

Catalysis of the reaction: arachidonate + O2 = (5Z,8Z,11Z,13E)-(15S)-15-hydroperoxyicosa-5,8,11,13-tetraenoate.

Genes annotated directly (3):
- ALOX15B (arachidonate 15-lipoxygenase type B): enables, IBA; IEA
- ALOX12 (arachidonate 12-lipoxygenase, 12S type): enables, IEA; IBA
- ALOX15 (arachidonate 15-lipoxygenase): enables, IEA; ISS; IBA

Identifier: GO:0050473
Parent terms: is a oxidoreductase activity, acting on single donors with incorporation of molecular oxygen, incorporation of two atoms of oxygen
